microRNA set: glutamate dehydrogenase (NAD+) activity
Species: Homo sapiens
Database: miEAA, miRPathDB GO Molecular function mature

microRNAs (5):
- hsa-miR-885-5p
- hsa-miR-653-5p
- hsa-miR-7151-5p
- hsa-miR-4790-3p
- hsa-miR-580-3p
